Organism: Homo sapiens
Source: Harmonizome dataset GO Biological Process Annotations 2023
Set type: biological process
Association: gene-biological process associations from curated gene annotations
Measurement: association by literature curation

Genes (10):
DNA2, MGME1, POLG, POLG2, PRIMPOL, RRM1, RRM2B, SSBP1, TEFM, TWNK

Gene set: mitochondrial DNA replication
The process in which new strands of DNA are synthesized in the mitochondrion. (Gene Ontology, GO_0006264)
Link: http://amigo.geneontology.org/amigo/term/GO_0006264
